Organism: Homo sapiens
Source: Rat Genome Database disease ontology annotations
Evidence codes: IAGP association of genotype and phenotype

Genes annotated directly (1):
- PMVK (phosphomevalonate kinase): IAGP from OMIM; IAGP from ClinVar PMID:25741868; IAGP from ClinVar PMID:27052676

Disease: Porokeratosis 1, Multiple Types
Porokeratosis is a rare skin disorder characterized by one or more annular plaques with a surrounding raised horny border that spreads centrifugally. Variants of porokeratosis have been described that differ in morphologic shapes, distribution, and clinical course. However, several families with expression of more than one variant of porokeratosis among members, and several individuals expressing more than one variant, have been reported, suggesting that the distinctions among these variants may be artificial. Multiple types of porokeratosis (POROK1) are caused by heterozygous mutation in the PMVK gene gene on chromosome 1q21. (OMIM)
Identifier: DOID:9007627
Synonyms: Mibelli porokeratosis; PMVK-RELATED CONDITION; POROK1; porokeratosis of Mibelli
Parent terms: is a porokeratosis
